telangiectasia, impaired intellectual development, microcephaly, metaphyseal dysplasia, eye abnormalities, and short stature
Homo sapiens, GenCC gene-disease validity submissions

Identifier: MONDO:0975957

Genes (1):
- LRRC8C (leucine rich repeat containing 8 VRAC subunit C): moderate (autosomal dominant, PanelApp Australia) PMID:39623139
